hsa-miR-4472
Homo sapiens, Harmonizome dataset TargetScan Predicted Nonconserved microRNA Targets

Link: http://www.targetscan.org/cgi-bin/targetscan/vert_70/targetscan.cgi?mirg=hsa-miR-4472
Set type: microRNA
Association: target gene-microRNA associations predicted using nonconserved miRNA seed sequences
Measurement: association by computational motif search

Genes (710):
ZIC1, DDX46, NCAN, ZDHHC14, CDH8, ATP4B, OSBPL10, ZDHHC15, TRANK1, G6PC2, MTHFSD, P2RY4, SPINT3, FZD2, ELAVL4, C1orf162, WWP2, DELEC1, SPATA31D4, AGER, DTNA, UGT3A1, C5orf15, RASAL2, LHX6,
CYTH2, CNDP1, DNM1L, C10orf105, PURA, KCNH2, PAX3, C6orf141, IGFL3, PUS10, KREMEN2, HLA-DMA, TTC22, CLEC4M, GARS1, RPAP3, BPNT2, TMEM95, STAT6, ZBTB33, SRP14, GYS1, MPL, TRIM14, ARL5B,
AVPI1, H2AB1, ZSWIM4, TRIM10, SCAF11, ACSF2, LAPTM4B, NVL, UBL5, NOX5, FBRSL1, NUAK2, GJB4, C1orf159, MAB21L1, RIPOR1, SEMA6A, ERN2, MCC, TNFRSF9, TEKT4P2, ZBP1, DHRS3, C11orf21, ARV1,
CBFA2T2, WNK4, MIOX, SMTN, H2AB3, APOL6, PPP6R1, BCAN, SEMA4D, NR1D1, GRIP1, M6PR, PTPDC1, GRAMD1A, FBRS, HIP1, PPP2R1A, DCSTAMP, NAV2, BARHL2, CENPT, KRTAP4-4, HCN2, KANK2, GTF2A2,
SLC22A7, TRPM4, DERL1, KRT71, FRMPD4, TNNT3, HOXB4, ARGFX, CYP4A11, PDLIM3, CCDC3, GMIP, POM121L12, CEACAM16, SETD5, PKN3, NCAPH, KCNS2, VAMP2, CD180, FCRL5, KICS2, FGF14, ZNF106, GALNT6,
TMEM88, NOX1, SUFU, ITPRIPL2, ZNF784, PSMB11, MYO18A, LY6E, EMILIN3, NR5A1, GPR146, STAC2, KLK5, KNDC1, XPNPEP2, MOBP, PODNL1, CDK2AP2, DAO, ISYNA1, GPR161, TAPBPL, PCDH12, CNNM1, HLA-DQB2,
PHF12, RASGRP4, ELMO2, PTPN14, GLP1R, ZNF469, DUSP2, C20orf203, EBF2, SLC68A1, POLR2F, INTS6, CHD5, ATP2A3, KCNC1, NABP1, ITGAL, SLC10A3, NOXA1, MUSTN1, SLC25A23, APOBEC3C, RADIL, MAGIX, PCSK6,
MGA, PRSS12, TMEM221, SYT7, ATP6V0D2, ALPP, MSANTD4, ELMOD3, TMEM114, PGF, ATG16L1, ERCC6, USP20, CILP, KLK15, AKAP17A, ADARB2, HAAO, TMEM71, ASB14, ATP13A1, ARRDC5, EPHX1, CNOT12, VWA5B2,
STIMATE-MUSTN1, TBC1D9B, NCMAP, MYORG, CAPN15, CAMKV, SLC13A5, SUN2, MROH5, SCN4B, UNC13A, SH3BP1, TLX1, KMT5C, MSN, HPS4, CD209, TOMM40L, PHB2, TMEM164, CYP2W1, RNASE13, TTC28, SHQ1, MAN2B2,
TEDDM1, SEPTIN6, TXK, TMEM132A, TBX6, PRDM8, IL27RA, FANCA, S100A7A, FUT2, DTX3, MAN1A1, ETV4, ATP2A1, STEAP3, EEF1A1, DMKN, DRC8, PNKD, TNFAIP1, CCDC86, TRIM45, ANGPTL2, LYNX1, ATG14,
TLE3, ZNF200, LRRC61, LINC02693, POLR2E, TNNT2, COLQ, CDS1, CEP131, CHTOP, TSPAN9, SEMA3G, PAK6-AS1, ATPAF1, CDH4, SASH3, CHL1, CHRNB2, TRAK1, GPR173, DTD1, PRRG1, ANKS4B, DMTN, DMRTB1,
RPS24, DENND2B, KRAS, CYTH4, ZCCHC24, GCM1, TPSB2, KLC4, KRT222, TPSAB1, RIN3, ANKRD13B, SORBS1, MAP3K11, TXNL4B, CALML4, ZNF276, PRRT1, ECE2, LGALS3BP, FAM219A, RXRB, THRA, MTUS2, NOL9,
MEF2D, ARHGAP31, POLA1, FNDC7, FBN3, UBXN7, MAG, ADAT2, PLEKHF1, LTBP2, ZBED10P, DNAJC6, INKA2, TRPV4, DNMT3B, SIRPA, CDCA4, SST, CYB5R3, XKR8, SEMA5B, CDPF1, CDK9, HAP1, PRTN3,
NEU4, LIMD2, PRLR, SLC35E1, HOXB5, PIK3C2A, ABCD1, PRRC1, SBK1, BAZ1B, KCNQ1, JADE2, FBXL7, GALNT9, ITPK1, DNAJB2, CTTN, ZNF501, C5AR1, TUBB4A, SNAI1, OXSR1, PCNX2, TMEM151A, EFNB1,
TMEM132E, IGF2, CPNE7, PRKCSH, CMTR1, CHID1, NSL1, SERP2, IFITM10, SFTPA1, TRIM54, STIM2, PIK3R2, CETN2, B4GALNT1, NUDT15, IRF5, PRRG2, KCNMA1, TIMM44, ARHGAP23, LMAN2, GAL3ST3, C1QTNF3, EVA1B,
BOK, TMEM184B, UPF2, PELI3, PRPF38B, TRIM25, ZNF564, BCDIN3D, OSBPL5, TXNRD1, NFIX, ZDHHC24, CFAP157, SPR, DSC1, KCNJ11, ACBD4, BRPF1, ARFGAP2, HDHD3, DGCR2, PCYOX1L, PRTFDC1, SFXN3, ZBTB47,
UST, ARL17A, PLEC, LRTOMT, RPRD2, KATNAL2, CCDC149, SCRN3, ENTPD8, AVPR1A, MVB12B, ZFP42, PKM, WIPF3, SPRN, ALDH1L2, SPATA31D3, BAIAP2, MRC2, FLCN, NUTM2D, RTN4RL1, NTNG1, SHISA3, IGSF11,
DAZAP2, GPRASP3, MYEOV, CASQ1, BEGAIN, NHLRC4, PRKCA, SLC22A12, NOL4L, HOXC5, MRPS34, TRIM62, JPT2, HDAC7, SCRT2, SCRT1, NKX3-1, RSPO4, VANGL2, CCNJL, A4GALT, USP35, INSYN2A, SEMA4G, MECP2,
FAM167A, KCNQ4, ADRB2, SUV39H1, STIM1, CAPN6, SEC61A2, CCDC137, ACSS3, SYNPO2, ABCC6, TRIM4, ESRP2, DSCAML1, GINS4, CYP2S1, H6PD, HRH3, HOXC8, MAL, DIAPH2, EFHD2, PCSK2, AKAP13, ZNF605,
NEXMIF, ACSL5, CREB3L1, ASTN1, HMGN5, HEG1, DRC3, TIMP2, ST8SIA2, RNF169, MYL12B, PALD1, TIE1, GPIHBP1, JAK3, KIAA1755, GATAD2B, PLS1, KNCN, MFN2, ITSN1, ST18, GNAT1, CST2, BLTP3A,
SLC8A2, FSTL3, HYOU1, CST4, PRKACA, MTAP, C2CD4C, PLCD4, PHLDA3, GOLIM4, CCDC33, FAM169A, CFAP263, H2BW1, DYNC1LI2, CAMSAP3, RNF5, VAV2, RBM25, FAT2, RGS3, RAB36, LDAH, TKFC, MAP4K4,
ST7, KIFBP, CLDN11, FHIT, SLC36A1, LST1, INSM1, JPH4, SPACA4, LSAMP, ATAD3C, NTSR1, DNAL1, AGO3, ALOX15B, C9orf57, EN2, GBP4, PPHLN1, ABL2, GIMAP4, NF1, KLK10, TMPRSS11D, KCNN4,
KDELR1, RPL27A, EFNA3, F2RL3, TSPOAP1, PNPO, SLC29A4, ADORA3, PAX5, ACVR1B, PSAP, IL2RB, MYO15A, RUMY2, RUMY4, CD44, WASHC2C, WASHC2A, HHLA2, CSRNP1, NIBAN1, FCSK, RASGEF1C, MAPK1IP1L, PML,
CCDC97, ZBTB42, SMARCC2, CREB1, CST3, GINS2, CYP17A1, RECK, E2F7, CDKN2A, MLH3, DDIT3, CLEC9A, ASPHD2, STOML3, DCANP1, PECAM1, KCTD7, PTCH1, BEND3, KIAA0040, ANTXR1, STK4, ZC3H7B, NACC2,
ZNF282, TBX1, SF3B4, NKAIN1, EPB41L5, GIN1, CRIPT, NRG2, MTSS2, PHF8, USP5, BAK1, SOX13, SACK1A, B4GALT7, FOXA2, TADA3, TMEM106C, MOCS2, CASP3, DDAH1, MLXIP, CAMKK1, CAMKK2, LAMC3,
CLVS1, EYA3, NXF1, TCF7L2, OVOL2, WSCD2, SOX3, ATOH8, GAPDH, ELAC1, DLX3, GABRA3, KNTC1, GRB7, MEOX1, RAPGEFL1, TPCN1, TNK2, NIPA1, TNFSF12, PEX5, PLP2, EIF4G3, LARP1, CMTM4,
FEZF2, FHL1, TDP2, TTYH3, P2RY8, APBA2, SDK2, HSD11B2, BCL2L10, SLC39A4, NIPAL2, EMP2, ZNF618, SLC7A14, NFASC, NHSL1, VAC14, TPM3, SPCS2, PRKAG3, PIGU, TAOK2, OPA3, SNHG28, GUCD1,
CDK5RAP2, TNNI1, GEMIN8, MORN4, NUDT21, SLC35F2, BMP1, ZNF578, TSHZ2, CLEC12B, TLN1, GPR82, ATP8A2, EZH1, GLOD5, THRAP3, CDKN2B, EME1, DBN1, RNF40, IP6K2, HS6ST3, VIPR2, XIRP1, TMEM138,
PRELP, ZBTB7B, SLC4A2, ARHGAP1, FXYD6, C10orf53, SHANK3, TRAF1, ITFG2, TIMM13
